abnormal placenta junctional zone morphology
Mus musculus (genes given as human orthologs), Harmonizome dataset MPO Gene-Phenotype Associations

any structural anomaly of the fetally derived placental region that separates the maternal uterine tissue from the placenta labyrinth (Mammalian Phenotype Ontology, MP_0008957)

Link: http://www.informatics.jax.org/searches/Phat.cgi?id=MP:0008957
Set type: phenotype
Association: gene-phenotype associations from phenotyping studies of knockout mice
Measurement: association by various assays depending on phenotype

Genes (58):
ADAM17 AKT1 ALKBH1 ARID1A ARNT ASCL2 BIRC6 BRAF C3 CBS CDKN1C CHM CITED1 COMT CSF2 DLK1 DLX3 DUSP9 EGFR EGLN1 ELAVL1 ERF ESRRB ESX1 FBXW8
FGFR2 FOXD3 G6PD GJB3 GJB5 HAND1 HSD17B2 HSF1 IL11RA JUP MAP2K1 MAPK14 MED1 MPI MYH9 NCOA6 NODAL NRK NUMB PBRM1 PEG10 PHLDA2 PLAC1 PRDM1 PTP4A2
RAF1 RBPJ SENP2 SOCS3 SP3 STK11 ZFAT ZFP36L1
